Gene set: PMC6497090-tvst-08-02-12 s02.xlsx-FINAL-AD-AR-XL-ONE-Unnamed 4 AR
Species: Homo sapiens
Database: Enrichr library Rummagene transcription factors
Study: PMC6497090
Set type: gene sets mined from supplementary tables of open-access papers
Resource: https://rummagene.com/

Genes (60):
- ABCA4 (ATP binding cassette subfamily A member 4)
- ALMS1 (ALMS1 centrosome and basal body associated protein)
- BBS2 (Bardet-Biedl syndrome 2)
- BEST1 (bestrophin 1)
- BMP4 (bone morphogenetic protein 4)
- C1QTNF5 (C1q and TNF related 5)
- CACNA1F (calcium voltage-gated channel subunit alpha1 F)
- CEP290 (centrosomal protein 290)
- CERKL (CERK like autophagy regulator)
- CNGA3 (cyclic nucleotide gated channel subunit alpha 3)
- COL11A1 (collagen type XI alpha 1 chain)
- COL2A1 (collagen type II alpha 1 chain)
- COL4A1 (collagen type IV alpha 1 chain)
- CRB1 (crumbs cell polarity complex component 1)
- CRX (cone-rod homeobox)
- CYP1B1 (cytochrome P450 family 1 subfamily B member 1)
- CYP4V2 (cytochrome P450 family 4 subfamily V member 2)
- FBN1 (fibrillin 1)
- FOXE3 (forkhead box E3)
- FRMD7 (FERM domain containing 7)
- FZD4 (frizzled class receptor 4)
- GJA1 (gap junction protein alpha 1)
- GJA8 (gap junction protein alpha 8)
- GPR143 (G protein-coupled receptor 143)
- GRM6 (glutamate metabotropic receptor 6)
- GUCY2D (guanylate cyclase 2D, retinal)
- IMPDH1 (inosine monophosphate dehydrogenase 1)
- IQCB1 (IQ motif containing B1)
- KCNV2 (potassium voltage-gated channel modifier subfamily V member 2)
- KIF11 (kinesin family member 11)
- LCA5 (lebercilin LCA5)
- LRP5 (LDL receptor related protein 5)
- MERTK (MER proto-oncogene, tyrosine kinase)
- MFRP (membrane frizzled-related protein)
- MYOC (myocilin)
- NDP (norrin cystine knot growth factor NDP)
- NHS (NHS actin remodeling regulator)
- NMNAT1 (nicotinamide nucleotide adenylyltransferase 1)
- NYX (nyctalopin)
- OPA1 (OPA1 mitochondrial dynamin like GTPase)
- OPA3 (outer mitochondrial membrane lipid metabolism regulator OPA3)
- PAX6 (paired box 6)
- PDE6C (phosphodiesterase 6C)
- PROM1 (prominin 1)
- PRPF3 (pre-mRNA processing factor 3)
- PRPF31 (pre-mRNA processing factor 31)
- RB1 (RB transcriptional corepressor 1)
- RDH12 (retinol dehydrogenase 12)
- RHO (rhodopsin)
- RP1 (RP1 axonemal microtubule associated)
- RPE65 (retinoid isomerohydrolase RPE65)
- RPGR (retinitis pigmentosa GTPase regulator)
- RPGRIP1 (RPGR interacting protein 1)
- RS1 (retinoschisin 1)
- SNRNP200 (small nuclear ribonucleoprotein U5 subunit 200)
- TOPORS (TOP1 binding arginine/serine rich protein, E3 ubiquitin ligase)
- TRPM1 (transient receptor potential cation channel subfamily M member 1)
- TSPAN12 (tetraspanin 12)
- UNC119 (unc-119 lipid binding chaperone)
- USH2A (usherin)
